Pathway: Ras signaling in the CD4+ TCR pathway
Species: Mus musculus
Database: NCI-Nature Pathway Interaction Database, Enrichment Map gene sets
Note: members projected from human orthologs

Genes (14):
Prkcb, Nras, Mapk3, Braf, Ptpn7, Elk1, Fos, Raf1, Hras, Map2k1, Map3k8, Kras, Prkca, Mapk1
